Organism: Aspergillus nidulans FGSC A4
Source: Gene Ontology annotations
Aspect: cellular component
Evidence codes: IEA electronic annotation

Genes annotated directly: located in, IEA (7):
- ANIA_02756 (protein slaB)
- ANIA_04685 (putative RAS small monomeric GTPase (Rsr1))
- ANIA_05529 (serine/threonine protein kinase CBK1)
- bimG
- hymA (Mo25 family protein hymA)
- sepA
- ste20

GO term: incipient cellular bud site
The portion of the budding yeast plasma membrane where a daughter cell will emerge. The yeast marks this spot with bud-site selection proteins before bud emergence occurs. Actin is polarized to this spot just prior to and during bud emergence.
Identifier: GO:0000131
Parent terms: is a site of polarized growth
